Compound: Enkephalin
Species: Homo sapiens
Database: DSigDB
Evidence: text mining of abstracts

Genes named with it (25):
- AURKB (aurora kinase B): PMID 20610867, 20438769, 24614324, 22224710, 21937235, 22113080
- CBX8 (chromobox 8): PMID 22582844, 21540292, 21540292, 21805239, 21805239, 21047684
- CCK (cholecystokinin): PMID 23532063, 25009470, 24412328, 21805239, 20626797, 21047684
- DDR2 (discoidin domain receptor tyrosine kinase 2): PMID 19765598, 22738672, 21880989, 24931812, 21078885
- GAD2 (glutamate decarboxylase 2): PMID 23235561, 23235561, 22740031, 21486703, 20589909
- GCH1 (GTP cyclohydrolase 1): PMID 21125428, 22949667, 22179107, 23458503, 24776990, 23394594
- IL6 (interleukin 6): PMID 23316929, 21307767, 22494919, 23183003, 24721689
- NONO (non-POU domain containing octamer binding): PMID 21821102, 20331576, 21999690, 22693204, 23520598, 23966683
- NPY (neuropeptide Y): PMID 20692550, 23644054, 21880366, 22005173, 21999690, 24135007
- OPRD1 (opioid receptor delta 1): PMID 20167252, 23979422, 20044138, 21378030, 21745540, 23051674
- OPRK1 (opioid receptor kappa 1): PMID 19895666, 23016689, 19819305, 24699004, 24084045
- OPRM1 (opioid receptor mu 1): PMID 21631922, 19895666, 20044138, 23544595, 23000149, 23000149
- PDYN (prodynorphin): PMID 23054438, 22210245, 22150526, 24947211, 20463905, 20170672
- PENK (proenkephalin): PMID 20406487, 21124002, 20399834, 20204609, 24140658, 20674686
- PNOC (prepronociceptin): PMID 20463905, 20463905, 21175523, 23564013, 24552522
- POMC (proopiomelanocortin): PMID 22131403, 22101356, 23244733, 20474037, 22381895, 21044625
- PPP1R1B (protein phosphatase 1 regulatory inhibitor subunit 1B): PMID 22949667, 22328089, 20731628, 21912697, 22004548
- PPT1 (palmitoyl-protein thioesterase 1): PMID 23518224, 21631922, 21811438, 20589098, 21747759, 22073895
- RBL1 (RB transcriptional corepressor like 1): PMID 20610867, 23381913, 20438769, 22224710, 20814077
- SLC25A20 (solute carrier family 25 member 20): PMID 20167252, 23868737, 21349267, 21745540, 22492027, 21029249
- SLC6A3 (solute carrier family 6 member 3): PMID 21219474, 23948996, 21486703, 22552756, 22552756
- SST (somatostatin): PMID 25009470, 22186872, 21912697, 20626797, 22546504, 20589909
- TACR2 (tachykinin receptor 2): PMID 22986162, 22131403, 21048129, 20009962, 22428025, 23891638
- TRAF3 (TNF receptor associated factor 3): PMID 19948737, 22224710, 22224710, 22460123, 24927250, 24927250
- TRH (thyrotropin releasing hormone): PMID 23532063, 24625277, 20589909, 23931276, 24251562
